TYMS
Homo sapiens, miEAA, NPInter mature

microRNAs (21):
- hsa-miR-129-2-3p
- hsa-miR-130a-3p
- hsa-miR-181d-5p
- hsa-miR-194-5p
- hsa-miR-203a-3p
- hsa-miR-23a-3p
- hsa-miR-23b-3p
- hsa-miR-3133
- hsa-miR-3174
- hsa-miR-330-3p
- hsa-miR-369-3p
- hsa-miR-4268
- hsa-miR-4276
- hsa-miR-4279
- hsa-miR-4307
- hsa-miR-4310
- hsa-miR-548u
- hsa-miR-579-3p
- hsa-miR-615-3p
- hsa-miR-875-3p
- hsa-miR-888-3p
